Organism: Homo sapiens
Source: KEA3, KinomeScan library
Content: kinases bound by a drug in KINOMEscan assays

Kinases bound (5):
- MLCK
- FLT3 (fms related receptor tyrosine kinase 3)
- KIT (KIT proto-oncogene, receptor tyrosine kinase)
- PGFRB
- MINK1 (misshapen like kinase 1)

Set: Dovitinib
